autosomal recessive limb-girdle muscular dystrophy type 29
Danio rerio, Alliance of Genome Resources disease annotations

An autosomal recessive limb-girdle muscular dystrophy characterized by onset of muscle weakness predominantly affecting the proximal lower limbs, although upper limb involvement also occurs that has material basis in homozygous or compound heterozygous mutation in the SNUPN gene on chromosome 15q24.

Identifier: DOID:0061134
Synonyms: LGMDR29; SNUPN DEFICIENCY MUSCULAR DYSTROPHY
Parent terms: is a autosomal recessive limb-girdle muscular dystrophy
Evidence codes: IEA electronic annotation

Associated genes (1):
- snupn (snurportin 1): implicated via orthology, IEA based on SNUPN (Hsa)
